# transcription factor TFIIK complex

Organism: Homo sapiens
Source: Gene Ontology annotations
Aspect: cellular component
Evidence codes: IBA biological aspect of ancestor; IDA direct assay; IEA electronic annotation; IMP mutant phenotype

A transcription factor complex that forms part of the holo TFIIH complex. In Saccharomyces/human, TFIIK contains Ccl1p/Cyclin H, Tfb3p/MAT1 and Kin28p/CDK7.

Genes annotated directly (3):
- CCNH (cyclin H): part of, IMP PMID:23393140; IDA PMID:8692841; IEA; IBA
- CDK7 (cyclin dependent kinase 7): part of, IMP PMID:23393140; IDA PMID:8692841; IEA; IBA
- MNAT1 (MNAT1 component of CDK activating kinase): part of, IDA PMID:8692841

Identifier: GO:0070985
Synonyms: TFIIK complex
Parent terms: is a RNA polymerase II transcription regulator complex; part of transcription factor TFIIH holo complex
